Organism: Homo sapiens
Source: miEAA, GO Annotations indirect mature

microRNAs (29):
hsa-miR-1236-3p hsa-miR-125b-1-3p hsa-miR-148a-3p hsa-miR-150-5p hsa-miR-155-5p hsa-miR-198 hsa-miR-208a-5p hsa-miR-208b-5p hsa-miR-2116-3p hsa-miR-3177-3p hsa-miR-363-3p hsa-miR-3675-3p hsa-miR-3927-5p hsa-miR-4252 hsa-miR-4691-5p hsa-miR-4713-5p hsa-miR-483-3p hsa-miR-5193 hsa-miR-532-3p hsa-miR-660-3p hsa-miR-665 hsa-miR-6749-3p hsa-miR-6792-3p hsa-miR-6794-3p hsa-miR-6807-5p
hsa-miR-6845-3p hsa-miR-6881-3p hsa-miR-7977 hsa-miR-877-3p

microRNA set: cardiac muscle tissue growth involved in heart morphogenesis (GO:0003245)
